Organism: Homo sapiens
Source: Harmonizome dataset GAD Gene-Disease Associations
Set type: disease
Association: gene-disease associations curated from genetic association studies
Measurement: genetic association by data aggregation from genome-wide association and other genetic association studies

Genes (89):
PLA2G2E, SGCD, NRG2, ITGB3, SCFD2, TNFAIP8, RSPO3, NT5DC4, BBX, PTPRR, KIF5B, ZNF521, AKAP12, VAV3, ALPI, SIPA1L2, RNF13, PNLDC1, PNPLA1, SIK3, SEMA6D, TLE1, FAM13A, CPEB4, IL12A,
FYN, TBX15, PACRG, PCNX2, FRMD3, MATCAP2, OPCML, SIRPA, PLB1, COL4A1, IMPG1, BTNL2, CTNNA2, MACROD2, TMEM108, PKMYT1, STXBP6, NPTN, GABPB1, OR51I2, SYN2, NEB, EPB41L4A, PAMR1, PRKAB2,
ASAP2, ZNRF3, KCNAB1, TAF15, VWDE, JAM3, CCND3, GRID1, PCDH7, SH3BP5, PLA2R1, FTO, MED20, IL6, SLC1A3, NISCH, GMDS, JAKMIP1, ITGBL1, TOB1, HECTD4, PAQR4, MYO7B, MTSS1, PITRM1,
CSMD3, DPY19L2, KIF13B, GPC6, AADACL4, LRP1B, DNM3, EVA1A, TCEA2, ACOT13, PROC, SMARCAD1, CNTNAP2, ANLN

Set: waist-hip ratio
The waist circumference measurement divided by the hip circumference measurement. For both men and women, a waist-to-hip ratio (WHR) of 1.0 or higher is considered at risk for undesirable health consequences, such as heart disease and ailments associated with OVERWEIGHT. A healthy WHR is 0.90 or less for men, and 0.80 or less for women. (National Center for Chronic Disease Prevention and Health Promotion, 2004) (Experimental Factor Ontology, EFO_0004343)
